PD231988
Homo sapiens, Probes & Drugs

Targets (6):
- NPC1 (NPC intracellular cholesterol transporter 1): biochemical pActivity 5.55
- PHKA2 (phosphorylase kinase regulatory subunit alpha 2): biochemical pActivity 4.55
- PKM (pyruvate kinase M1/2): biochemical pActivity 4.45
- RAB9A (RAB9A, member RAS oncogene family): biochemical pActivity 5.4
- SMN1 (survival of motor neuron 1, telomeric): biochemical pActivity 4.8
- TP53 (tumor protein p53): biochemical pActivity 4.95
